PMC8492784-41419 2021 4209 MOESM3 ESM.xlsx-Diff Data S3Ivs VI Down-Annotation
Homo sapiens, Enrichr library Rummagene signatures

Study: PMC8492784
Set type: gene sets mined from supplementary tables of open-access papers
Resource: https://rummagene.com/

Labelled down (25):
GGTLC2, NPPB, GGTLC1, SPPL2B, MASP1, GGT2P, FRG2C, CELA3B, CNTLN, CD109, CELA3A, ADAMTS16, PLA2G4F, MYOT, TMTC1, POU2AF3, LIG3, GGT3P, PTCH1, GGT1, FRG2, TTC9, DNM1, FRG2B, GGTLC3
